Organism: Homo sapiens
Source: Harmonizome dataset GO Biological Process Annotations 2023
Set type: biological process
Association: gene-biological process associations from curated gene annotations
Measurement: association by literature curation

Genes (11):
- PLK2 (polo like kinase 2)
- RAP1A (RAP1A, member of RAS oncogene family)
- RAP1B (RAP1B, member of RAS oncogene family)
- RAP1BL (RAP1B like (pseudogene))
- RAP2A (RAP2A, member of RAS oncogene family)
- RAP2B (RAP2B, member of RAS oncogene family)
- RAP2C (RAP2C, member of RAS oncogene family)
- RAPGEF1 (Rap guanine nucleotide exchange factor 1)
- RAPGEF2 (Rap guanine nucleotide exchange factor 2)
- RAPGEF3 (Rap guanine nucleotide exchange factor 3)
- SGSM3 (small G protein signaling modulator 3)

Gene list: Rap protein signal transduction
A series of molecular signals within the cell that are mediated by a member of the Rap family of proteins switching to a GTP-bound active state. (Gene Ontology, GO_0032486)
Link: http://amigo.geneontology.org/amigo/term/GO_0032486
